D283MED CENTRAL NERVOUS SYSTEM
Homo sapiens, Enrichr library Cancer Cell Line Encyclopedia

Set type: genes highly expressed in a cancer cell line relative to other lines
Resource: https://portals.broadinstitute.org/ccle/home

Genes (301):
AANAT, ERC2-IT1, REEP1, DCT, MIR99AHG, LMOD2, OTUD7B, SLC6A9, TDRD6, IL11RA, CCDC177, NEUROG1, TAF1C, MKS1, SSTR2, DMAP1, DOC2A, RD3, HDAC5, SH3GL2, BPIFB4, USP44, RFPL2, NEUROD1, RIPPLY1,
DNAH12, MAB21L2, NREP, C2orf80, ZNF354C, TMEM132B, STX18, SNX32, TSPAN18, SYT6, NEFM, RPRM, FIBIN, RPL27A, GABRA6, SPARCL1, SLC60A1, DPYD, TRIM58, GNGT1, CRYGC, FBLL1, KIAA1614, EIF2AK3, CACNB2,
ADGRV1, ENY2, SETD3, PDPN, GIP, GRM8, ZBBX, GSG1, RHBDL3, CALB1, AQP10, DDX25, LOC441204, TLR8-AS1, ACVR2B, OR2H2, KCNB2, TERF1, FAM161A, KIF26A, CBLN1, DSCAML1, HROB, SNCAIP, LOC100506546,
TMEM74, RADX, MYOT, DMBX1, CCDC150, HES6, PRTG, NPW, NFASC, SLC30A10, BCO1, ERC2, POP1, PLP1, KCNIP2, PCBP4, FBXO10, TMEM232, ZNF496, NSMCE2, LYZL6, CUX2, RFC1, PTCHD1, MCC,
GPR27, CECR2, HSD11B1L, C6orf163, IBA57, ZNF391, TBL1Y, UBAP1L, USP35, DOCK8-AS1, RXRG, CADPS, HKDC1, TULP1, FSTL5, NEFH, RP1L1, PIKFYVE, CECR3, CACNG5, PCARE, PLA2G7, NNAT, MIR1915HG, MAGEL2,
DAB1, ANO2, TMEM185A, FREM2, ZNF334, EMILIN3, PCDHAC2, TLX2, ELAVL2, MUC16, DAND5, LRRN2, MAK, KLHL11, RBP7, SDK2, RPGRIP1, SKIDA1, CDH24, SLC1A7, IGDCC4, TRIM51, AKAP5, B3GALNT2, TMEM132C,
SLC13A4, SMAD9, SALL1, LMO3, AMBRA1, IGSF21, ABCC8, C11orf96, OTX2, GRM1, RPRML, FAM151A, RIDA, CCDC30, TMEM31, ISL2, COL4A3, TMEM120B, SCAMP1, NYNRIN, LINC00189, NT5C2, TMCC2, NCKAP5, WFIKKN2,
GUCY1A2, TBR1, TMEM91, PTH, LINC01551, LOC283404, GUCA1A, ZNF695, CRISPLD1, CNTN3, LMO1, TBCE, KATNIP, PIWIL2, BICD1, LOC284578, ZBTB37, WFDC1, RAMP2, LOC100652824, UNC5C, SLC29A4, SLITRK3, NKX3-2, MATR3,
ARHGAP28, SYN2, ANKDD1A, ARSI, LOC100507351, ENHO, TRPM3, FAM124A, P2RY1, LOC100505773, LINC01590, BRDT, PDIA2, TRNAU1AP, LHX8, RTL9, NPR3, GLIPR2, GRIK1-AS2, RSPO1, RFPL1, GALP, MFAP3, SLITRK4, PEX5L,
GABRA5, GNB3, FOXG1, CYP27B1, L1TD1, KLHDC8A, CADM3, SMAD5-AS1, PALMD, TRAK2, RBM20, MUSK, SEMA6D, ABCC6, MIR9-1HG, SLC12A1, RPE65, TAFA4, MIXL1, RGS9BP, ADAMTS8, TBC1D23, PRND, FLACC1, KCNJ8,
MFAP3L, PDE6H, LOC100507106, SIAH3, CABS1, LOC100506797, EGFEM1P, HLX, ATOH8, GPR156, HIF3A, AMH, ZDHHC22, SPACA6, C7, ARHGDIG, OTX2-AS1, USP2, SFTPD, SMTNL1, CDHR1, IMPG2, CHN2, RFPL1S, AARSD1,
KLHDC8B, COL2A1, CRX, PRKG2, VASH1, ZIC1, CSPG5, MAB21L1, PHYHD1, MEX3B, SORBS2, SEMA6B, PLPPR4, RNF8, ZNF536, JMY, PLPPR1, CA4, LIN9, LOC100505784, ZSCAN4, PCDH8, INSM2, ECEL1, COL25A1,
NRL
